# Uterine_Klopp07_15genes

Organism: Homo sapiens
Source: GeneSigDB
Tissue: Uterine
Study organism: Human
Platform: Custom Oligo Array
Source paper: PMID 18406887, Table51

Table 5. Genes differing in response to chemoradiation in patients with no evidence of disease (NED) compared with patients with recurrent disease

Genes (13):
ATP8B1 CCL3 CKAP2 FAM43A GJB6 GRHL3 JAG1 KDM3A LGALS7 LST1 MAB21L4 NIPAL4 XIST
